Phenotype: Sunflower cataract
Species: Homo sapiens
Database: Human Phenotype Ontology gene annotations
Description: Sunflower cataract (SC) is a type of anterior subcapsular cataract almost only seen in Wilson disease, an autosomal-recessive condition with a defect in the metabolism of copper leading to accumulation of copper in the liver and basal ganglia. SC consists of a thin, centralized opacification that is located directly under the anterior capsule and encompasses between one-third and one-half of the anterior lens pole surface area. In all cases, the central opacification is surrounded by additional, secondary opacifications arranged in ray-like structures around it. This pattern is said to resemble a sunflower, with a large central disk surrounded by petals.
Identifier: HP:6000642
Parent terms: is a Anterior subcapsular cataract

Genes with this phenotype in their diseases (1):
- ATP7B (ATPase copper transporting beta): Wilson disease (ORPHA:905, very rare); Wilson disease (OMIM:277900)
